# SOX12 (SRY-box transcription factor 12)

Organism: Homo sapiens
Source: ChEA3 tissue library, endocrine glands
Content: genes co-expressed with the factor in samples of this tissue

Co-expressed genes (300):
CHMP4B, RAC1, LYRM1, TMEM203, HNRNPA0, CCNO, SPMIP4, THAP4, WDR45B, SSBP3, CIAO1, SEMA4F, CDK18, MGAT4B, LRRC4C, IKZF4, C3orf18, DNPEP, CDK11B, ZNF395, RNF122, PGRMC2, BCL9L, EPS15L1, NPTXR,
RAB28, PIGT, ZNF865, UBTFL11, LTBR, BCL7B, DNAJC14, C6orf136, FARSA, CTBP1, FZD7, CH507-42P11.1, CCDC106, IRF2BP1, NPRL3, SYDE1, PRMT6, HS3ST3B1, TAF6, SLC25A11, DBN1, RP11-680E19.1, PCDHB14, ESRRB, BUB1B,
PDCD4, FZD2, PTGES3, KNL1, TNIP2, TMEM214, HMGB3, UTP18, RLIG1, RTL10, ZNF691, CBX3, ZNF444, SDF4, SETD1B, CPTP, NRSN2, PRKCSH, SCN11A, FTSJ3, SLC39A13, CRTAP, MLF2, PXN, TMED9,
NSA2, CIZ1, NT5DC2, G6PD, LRRC46, PLD5, CADM2, CNPY3, FBRS, NLGN2, BUB1, CERK, LLGL1, ARL3, SPPL2B, ZNF384, MTA2, B4GAT1, AC005086.2, B3GAT2, TBL3, DCAF7, RPUSD1, HMGN1P14, WIPF3,
PLD2, UBAC1, VAMP3, SRGAP2B, XYLT2, RPL23AP15, DNAJC28, DVL1, ZMYM3, ZFP69B, HIF3A, TMEM87B, CBX1, EEF1A1P31, UCKL1, GIT1, NR1H2, TUSC1, MARVELD1, SHROOM1, NSMF, RCOR2, AC008686.1, KLF16, SRGAP2D,
NEK8, RPRD2, CYP2C19, MAPK11, RPL14P1, PROSER1, HMGA1, WASH4P, ZNF696, COASY, TUBB8, CKAP4, TAX1BP3, RNF187, RP11-694O4.1, KLRK1, C5orf22, WRNIP1, MOGAT3, CHMP5, RP5-828K20.1, CAMK2B, FAM222B, KCNH3, BAP1,
ZBTB12, RP11-43P5.1, PIK3R2, SLC52A2, DDX4, CSNK1D, KCMF1, SSBP4, FRS3, CENPB, LPIN3, SUSD5, HGH1, SHLD2P1, CLDN22, DAG1, TPRA1, DAW1, WNT5A, CFAP251, PIP5K1C, SCGB2A2, CNKSR2, PIP4K2B, STK31,
CPNE1, PDAP1, XPOT, OPN1SW, CCDC92, RBCK1, ATG13, STK11, SPATA4, INTS1, KDELR1, RABGGTA, RBM15B, OOEP, UBE2E3, LYPD4, ARAP3, PTPA, RHEBL1, TTL, CSNK1E, BOLA1, DPPA3, GNB1, TMEM186,
BUB3P1, DENR, MOGS, ZNF853, EIF3C, UBXN1, MTMR2, UBTFL9, DUT, RPL14, LPAR3, RP11-217O12.1, UCK1, TCF3, BCORL1, MFAP2, TEX11, KIAA0513, CYB561D1, GRINA, SPATC1L, SORBS3, C1GALT1C1, AURKB, RSAD1,
SRGAP2C, MAST4, NABP2, RPS17, RPL7A, RELA, RNF135, MARCHF6, SH3GL1, ZNF16, SEPTIN12, EDEM2, PRRG3, NDUFB5, DRC12, PPP6R1, YTHDF1, CAMK2N1, RPL12P13, MYOCD, MAEL, PRRC2A, FBXO27, NACC2, DUSP7,
MSTO2P, ZDHHC8, CD151, MTND4P6, SNPH, SF1, NOB1, FBLIM1, TBX6, NDUFB11, RP11-941H19.1, TCL1B, GPS1, PKN1, WDR46, AC113404.1, C1QBP, RP1-34L19.1, ZNF511, DDX1, NFIC, CH17-5A7.1, TRIB3, TSLIG3A, HOMER3,
AL928654.7, GPX8, RP11-462B18.1, HNF4A, FBXO44, ACTMAP, ASPHD2, TP53I11, AC073055.2, KCNJ15, MAGEE1, BORCS8-MEF2B, RPS8, DCTD, NOG, ANKRD13D, TMPRSS12, MYPOP, RBM42, PRR16, PLEKHH3, TGFB1, THAP7, C22orf46P, IFT52
